Set: Clenbuterol
Species: Homo sapiens
Database: Harmonizome dataset CTD Gene-Chemical Interactions
Link: http://ctdbase.org/detail.go?type=chem&acc=D002976
Set type: chemical
Association: gene-chemical associations by manual literature curation
Measurement: association by literature curation

Genes (18):
NFKBIA, CXCL8, IL10, AKT1, CYP1A1, ADRB2, CYP1A2, AKT3, ADRB3, IL18, ODC1, UCP1, AKT2, PRKACA, TNF, RELA, IL6, IL1B
